Gene set: Rat Adrenal Gland Pheochromocytoma
Species: Homo sapiens
Database: Enrichr library DisGeNET
Set type: genes associated with a disease
Resource: https://www.disgenet.org

Genes (41):
- ACKR3 (atypical chemokine receptor 3)
- ATCAY (ATCAY kinesin light chain interacting caytaxin)
- BCL10 (BCL10 immune signaling adaptor)
- BCL2 (BCL2 apoptosis regulator)
- BCL2L1 (BCL2 like 1)
- CALB1 (calbindin 1)
- CDKN2D (cyclin dependent kinase inhibitor 2D)
- CFHR1 (complement factor H related 1)
- CXCL12 (C-X-C motif chemokine ligand 12)
- DBH (dopamine beta-hydroxylase)
- DDC (dopa decarboxylase)
- EGR4 (early growth response 4)
- EPHB2 (EPH receptor B2)
- F9 (coagulation factor IX)
- FGF8 (fibroblast growth factor 8)
- HTT (huntingtin)
- IGF2 (insulin like growth factor 2)
- IL23A (interleukin 23 subunit alpha)
- MAPK1 (mitogen-activated protein kinase 1)
- MAPK3 (mitogen-activated protein kinase 3)
- MAPK7 (mitogen-activated protein kinase 7)
- MC1R (melanocortin 1 receptor)
- MPZ (myelin protein zero)
- NGF (nerve growth factor)
- NPY (neuropeptide Y)
- PLD2 (phospholipase D2)
- POU4F1 (POU class 4 homeobox 1)
- PRNP (prion protein (Kanno blood group))
- PTCH2 (patched 2)
- REG1A (regenerating family member 1 alpha)
- RET (ret proto-oncogene)
- RFX2 (regulatory factor X2)
- RIMS3 (regulating synaptic membrane exocytosis 3)
- SERPINE1 (serpin family E member 1)
- SLC5A5 (solute carrier family 5 member 5)
- SNAP25 (synaptosome associated protein 25)
- TH (tyrosine hydroxylase)
- UTS2 (urotensin 2)
- VGF (VGF nerve growth factor inducible)
- VIPR1 (vasoactive intestinal peptide receptor 1)
- WNT1 (Wnt family member 1)
